# KRT6B

Organism: Homo sapiens
Source: miEAA, miRTarBase mature

microRNAs (2):
hsa-miR-155-5p, hsa-miR-30a-5p
